Organism: Homo sapiens
Source: Enrichr library Rummagene signatures
Set type: gene sets mined from supplementary tables of open-access papers
Resource: https://rummagene.com/

Labelled down (37):
AIF1, ATP5ME, ATP6V1D, ATP6V1E1, CASP1, CD3D, CHMP5, COPS5, COX7A2, COX7A2P2, COX7B, CWC15, EIF1AX, EIF1AY, ERH, GTF2B, GZMA, LSM1, LY96, MRPL22, MYL12A, MYL12B, MYL6, NDUFB2, NOP10,
PSMA6, RBX1, RPF2, RSL24D1, SEC11A, SF3B6, SLU7, SRP14, TAX1BP1, TEX30, UFC1, WASHC3

Gene set: PMC9531459-41065 2022 252 MOESM3 ESM.xlsx-维恩图 2022-02-04 22 12 30-Only Female Down
Study: PMC9531459
